Phenotype: increased circulating LDL cholesterol level
Species: Mus musculus
Database: Mouse Genome Informatics, Mammalian Phenotype annotations of single-gene genotypes
Description: greater amount in the blood of the lipoprotein:cholesterol complex that transports cholesterol out of the arteries and around the body, for use by various tissues in normal bodily functions
Identifier: MP:0000182
Synonyms: elevated circulating LDL cholesterol level
Parent terms: is a abnormal circulating LDL cholesterol level; is a increased circulating cholesterol level

Genes whose perturbation gives this phenotype (78):
- Nos3 (nitric oxide synthase 3, endothelial cell): Nos3<tm2.1Plh>/Nos3<tm2.1Plh> PMID:23291238
- Usp11 (ubiquitin specific peptidase 11): Usp11<tm1(KOMP)Wtsi>/Y
- Duoxa2 (dual oxidase maturation factor 2): Duoxa2<tm1b(KOMP)Wtsi>/Duoxa2<tm1b(KOMP)Wtsi>
- Col6a3 (collagen, type VI, alpha 3): Col6a3<em1(IMPC)Kmpc>/Col6a3<em1(IMPC)Kmpc>
- Gpr12 (G-protein coupled receptor 12): Gpr12<tm1Dgen>/Gpr12<tm1Dgen> PMID:16887097
- Nr1d1 (nuclear receptor subfamily 1, group D, member 1): Nr1d1<tm1Schb>/Nr1d1<tm1Schb> PMID:19721697
- Csnk1g3 (casein kinase 1, gamma 3): Csnk1g3<tm1a(EUCOMM)Wtsi>/Csnk1g3<tm1a(EUCOMM)Wtsi>
- Ldlrap1 (low density lipoprotein receptor adaptor protein 1): Ldlrap1<tm1Her>/Ldlrap1<tm1Her> PMID:12746448; Ldlrap1<Gt(OST149604)Lex>/Ldlrap1<Gt(OST149604)Lex> PMID:15472122
- Kif13b (kinesin family member 13B): Kif13b<tm1.1Noh>/Kif13b<tm1.1Noh> PMID:24469637; Kif13b<tm1b(EUCOMM)Wtsi>/Kif13b<tm1b(EUCOMM)Wtsi>; Kif13b<Gt(AF0005)Wtsi>/Kif13b<Gt(AF0005)Wtsi> PMID:31487503
- Pdzk1 (PDZ domain containing 1): Pdzk1<tm2b(EUCOMM)Wtsi>/Pdzk1<+>
- Glra4 (glycine receptor, alpha 4 subunit): Glra4<tm1b(KOMP)Wtsi>/Y
- Ehmt1 (euchromatic histone methyltransferase 1): Ehmt1<tm1b(EUCOMM)Hmgu>/Ehmt1<+>
- Orm2 (orosomucoid 2): Orm2<em1Bcgen>/Orm2<em1Bcgen> PMID:36050503
- Pltp (phospholipid transfer protein): Pltp<tm1Jia>/Pltp<tm1Jia> PMID:10079112
- Ak4 (adenylate kinase 4): Ak4<em1(IMPC)Kmpc>/Ak4<em1(IMPC)Kmpc>
- Tchp (trichoplein, keratin filament binding): Tchp<tm1a(EUCOMM)Wtsi>/Tchp<tm1a(EUCOMM)Wtsi>
- Lrp6 (low density lipoprotein receptor-related protein 6): Lrp6<tm1Arma>/Lrp6<+> PMID:24506864; Lrp6<tm1Arma>/Lrp6<tm1Arma> PMID:24506864
- Oxtr (oxytocin receptor): Oxtr<tm1.1(KOMP)Vlcg>/Oxtr<tm1.1(KOMP)Vlcg>
- Ccdc77 (coiled-coil domain containing 77): Ccdc77<tm1a(EUCOMM)Wtsi>/Ccdc77<tm1a(EUCOMM)Wtsi>
- Lepr (leptin receptor): Lepr<db>/Lepr<db> PMID:8177042; Lepr<db-Nokl>/Lepr<db-Nokl> PMID:34390703; Lepr<db>/Lepr<db> PMID:34390703; 1 more
- Gcgr (glucagon receptor): Gcgr<tm1Mjch>/Gcgr<tm1Mjch> PMID:12552113
- Snx8 (sorting nexin 8): Snx8<tm2a(EUCOMM)Hmgu>/Snx8<tm2a(EUCOMM)Hmgu>
- Slc3a1 (solute carrier family 3, member 1): Slc3a1<pbl>/Slc3a1<pbl> PMID:12923163
- Gm20646 (predicted gene 20646): Gm20646<em1(IMPC)Wtsi>/Gm20646<em1(IMPC)Wtsi>
- Echdc1 (enoyl Coenzyme A hydratase domain containing 1): Echdc1<em1(IMPC)J>/Echdc1<em1(IMPC)J> PMID:38417553
- Ferry3 (FERRY endosomal RAB5 effector complex subunit 3): D6Wsu163e<tm1b(EUCOMM)Wtsi>/D6Wsu163e<tm1b(EUCOMM)Wtsi>
- Gt(ROSA)26Sor (gene trap ROSA 26, Philippe Soriano): Gt(ROSA)26Sor<tm1.1(Alb-PCSK9)Mby>/Gt(ROSA)26Sor<+> PMID:30646909
- Ct45a (cancer/testis antigen 45): Ct45a<tm1e(KOMP)Wtsi>/Y
- Tecr (trans-2,3-enoyl-CoA reductase): Tecr<em1(IMPC)Rbrc>/Tecr<+>
- chohr2: chohr2/chohr2 PMID:15342683
- Mecp2 (methyl CpG binding protein 2): Mecp2<tm1.1Bird>/Y PMID:23892605
- Ffar4 (free fatty acid receptor 4): Ffar4<tm1Gdds>/Ffar4<tm1Gdds> PMID:22343897
- Cpe (carboxypeptidase E): Cpe<fat>/Cpe<fat> PMID:8177043
- Nr1h3 (nuclear receptor subfamily 1, group H, member 3): Nr1h3<tm1.1Gstr>/Nr1h3<tm1.1Gstr> PMID:11238557; Nr1h3<tm1Djm>/Nr1h3<tm1Djm> PMID:9630215
- Chohd5: Chohd5/Chohd5<+> PMID:15342683
- Cebpa (CCAAT/enhancer binding protein alpha): Cebpa<m4443Dajl>/Cebpa<m4443Dajl> PMID:18974039
- Mtor (mechanistic target of rapamycin kinase): Mtor<tm1a(EUCOMM)Wtsi>/Mtor<+>
- Cspg4 (chondroitin sulfate proteoglycan 4): Cspg4<tm1Wbst>/Cspg4<tm1Wbst> PMID:22295099
- Eps15 (EGFR pathway substrate 15): Eps15<tm1a(KOMP)Wtsi>/Eps15<tm1a(KOMP)Wtsi>
- Serpina12 (serine (or cysteine) peptidase inhibitor, clade A (alpha-1 antiproteinase, antitrypsin), member 12): Serpina12<tm1Jwada>/Serpina12<tm1Jwada> PMID:22837305
- Flvcr2 (feline leukemia virus subgroup C cellular receptor 2): Flvcr2<tm1a(EUCOMM)Hmgu>/Flvcr2<+>
- Scarb1 (scavenger receptor class B, member 1): Scarb1<Chohd1>/Scarb1<+> PMID:15342683
- Apoe (apolipoprotein E): Apoe<tm1Unc>/Apoe<tm1Unc> PMID:15096538; Apoe<tm1(APOE_i4)Sfu>/Apoe<tm1(APOE_i4)Sfu> PMID:10655544; Apoe<tm1Unc>/Apoe<tm1Unc> PMID:1411543; 1 more
- Pon3 (paraoxonase 3): Pon3<tm1Dmsh>/Pon3<tm1Dmsh> PMID:25477283
- Fgd4 (FYVE, RhoGEF and PH domain containing 4): Fgd4<tm1a(EUCOMM)Wtsi>/Fgd4<tm1a(EUCOMM)Wtsi>
- Ldlr (low density lipoprotein receptor): Ldlr<tm1Her>/Ldlr<tm1Her> PMID:15472122; Ldlr<tm1Her>/Ldlr<tm1Her> PMID:12746448; Ldlr<tm1Her>/Ldlr<tm1Her> PMID:11445560; 2 more
- Pon1 (paraoxonase 1): Pon1<tm1Lus>/Pon1<tm1Lus> PMID:9685159
- Cdca8 (cell division cycle associated 8): Cdca8<tm1a(KOMP)Wtsi>/Cdca8<+>
- Smyd2 (SET and MYND domain containing 2): Smyd2<tm1a(KOMP)Wtsi>/Smyd2<tm1a(KOMP)Wtsi>
- Trappc9 (trafficking protein particle complex 9): Trappc9<tm1a(EUCOMM)Wtsi>/Trappc9<tm1a(EUCOMM)Wtsi> PMID:32877400
- Prlhr (prolactin releasing hormone receptor): Prlhr<tm1Dgen>/Prlhr<tm1Dgen> PMID:17904108
- Chohd6: Chohd6/Chohd6<+> PMID:15342683
- Tm9sf4 (transmembrane 9 superfamily member 4): Tm9sf4<tm1a(KOMP)Wtsi>/Tm9sf4<tm1a(KOMP)Wtsi>
- Lcn2 (lipocalin 2): Lcn2<tm1Aade>/Lcn2<tm1Aade> PMID:20332347
- Uox (urate oxidase): Uox<em1Cli>/Uox<em1Cli> PMID:28729031
- Lep (leptin): Lep<ob>/Lep<ob> PMID:8177042
- Slc2a8 (solute carrier family 2, (facilitated glucose transporter), member 8): Slc2a8<tm1Khm>/Slc2a8<tm1Khm> PMID:22822162
- chohr3: chohr3/chohr3 PMID:15342683
- Irgm1 (immunity-related GTPase family M member 1): Irgm1<em1(IMPC)Wtsi>/Irgm1<em1(IMPC)Wtsi>
- Apobec1 (apolipoprotein B mRNA editing enzyme, catalytic polypeptide 1): Apobec1<tm1Rub>/Apobec1<tm1Rub> PMID:8692961
- Bmal1 (basic helix-loop-helix ARNT like 1): Bmal1<tm1.2Shbi>/Bmal1<tm1.2Shbi> PMID:21966465
- Cmklr2 (chemerin chemokine-like receptor 2): Cmklr2<tm1.1Dgen>/Cmklr2<tm1.1Dgen> PMID:29793502
- Kcne3 (potassium voltage-gated channel, Isk-related subfamily, gene 3): Kcne3<tm1Gwab>/Kcne3<tm1Gwab> PMID:24225147
- Samd4 (sterile alpha motif domain containing 4): Samd4<m1Btlr>/Samd4<m1Btlr> PMID:24799716
- Reg3g (regenerating islet-derived 3 gamma): Reg3g<tm1a(KOMP)Wtsi>/Reg3g<tm1a(KOMP)Wtsi>
- Scp2 (sterol carrier protein 2, liver): Scp2<tm1Usee>/Scp2<tm1Usee> PMID:11673458
- Ampd2 (adenosine monophosphate deaminase 2): Ampd2<m4521Dajl>/Ampd2<m4521Dajl> PMID:18974039
- Sirt3 (sirtuin 3): Sirt3<tm1.1Fwa>/Sirt3<tm1.1Fwa> PMID:21856199
- Apob (apolipoprotein B): Apob<tm2Sgy>/Apob<tm2Sgy> PMID:8692825
- Galnt11 (polypeptide N-acetylgalactosaminyltransferase 11): Galnt11<tm1Kgth>/Galnt11<tm1Kgth> PMID:31740596
- Phf8 (PHD finger protein 8): Phf8<em2(IMPC)Wtsi>/Phf8<em2(IMPC)Wtsi>
- Ap2a2 (adaptor-related protein complex 2, alpha 2 subunit): Ap2a2<tm1b(EUCOMM)Wtsi>/Ap2a2<tm1b(EUCOMM)Wtsi>; Ap2a2<em1(IMPC)Wtsi>/Ap2a2<+>
- Lmna (lamin A): Lmna<em1Fenz>/Lmna<+> PMID:36583724
- Nr0b1 (nuclear receptor subfamily 0, group B, member 1): Nr0b1<em2(IMPC)Wtsi>/Y
- Dars2 (aspartyl-tRNA synthetase 2 (mitochondrial)): Dars2<tm1a(KOMP)Wtsi>/Dars2<+>
- Bbs4 (Bardet-Biedl syndrome 4): Bbs4<Gt1Nk>/Bbs4<Gt1Nk> PMID:16794820
- Lipa (lipase A, lysosomal acid type): Lipa<tm1Hodu>/Lipa<tm1Hodu> PMID:11290820
- Mbtps1 (membrane-bound transcription factor peptidase, site 1): Mbtps1<wrt>/Mbtps1<wrt>
